Set: Benign hyperphenylalaninemia
Species: Homo sapiens
Database: Enrichr library Rare Diseases AutoRIF Gene Lists
Set type: genes associated with a disease
Resource: https://amp.pharm.mssm.edu/geneshot/

Genes (11):
- ACADM (acyl-CoA dehydrogenase medium chain)
- DCT (dopachrome tautomerase)
- FAH (fumarylacetoacetate hydrolase)
- FXYD2 (FXYD domain containing ion transport regulator 2)
- GALT (galactose-1-phosphate uridylyltransferase)
- HNF1B (HNF1 homeobox B)
- PAH (phenylalanine hydroxylase)
- PCBD1 (pterin-4 alpha-carbinolamine dehydratase 1)
- PTS (6-pyruvoyltetrahydropterin synthase)
- TAT (tyrosine aminotransferase)
- TYR (tyrosinase)
